Trans-sulfuration and one carbon metabolism
Homo sapiens, miEAA, miRPathDB WikiPathways mature

microRNAs (21):
hsa-miR-29c-3p, hsa-miR-155-5p, hsa-miR-29a-3p, hsa-miR-193b-3p, hsa-miR-433-5p, hsa-miR-21-3p, hsa-miR-3145-5p, hsa-miR-203a-5p, hsa-miR-29c-5p, hsa-miR-504-5p, hsa-miR-200b-3p, hsa-miR-548q, hsa-miR-4774-5p, hsa-miR-29b-3p, hsa-miR-134-3p, hsa-miR-7114-5p, hsa-miR-6801-5p, hsa-miR-369-5p, hsa-miR-6732-3p, hsa-miR-29b-1-5p, hsa-miR-6735-3p
